cfa-miR-8852
Canis lupus familiaris, miRDB v6.0

Method: targets predicted by MirTarget, scored from 50 to 100; a score above 80 is most likely real

Predicted targets, score 80 to 90 (9):
TET2, KLHL28, OPA1, LOC102155967, GRM7, CXXC5, CCDC6, CA10, EDN1

Predicted targets, score 90 to 100 (1):
- MARK3 (microtubule affinity regulating kinase 3)

Transcript models since retired from RefSeq, score 80 or more (11):
XM_014121681, XM_014106579, XM_014118021, XM_005623360, XM_014106248, XM_005623842, XM_005623845, XM_014109891, XM_014118020, XM_844951, XM_005623846
